GO term: negative regulation of monoatomic ion transport
Species: Gallus gallus
Database: Gene Ontology annotations
Description: Any process that stops, prevents, or reduces the frequency, rate or extent of the directed movement of charged atoms or small charged molecules into, out of or within a cell, or between cells, by means of some agent such as a transporter or pore.
Identifier: GO:0043271
Synonyms: down regulation of ion transport; down-regulation of ion transport; downregulation of ion transport
Parent terms: is a regulation of monoatomic ion transport; is a negative regulation of transport
Regulates: negatively regulates monoatomic ion transport
Child terms with annotated genes: negative regulation of sodium ion transport (9); negative regulation of iron ion transport (2); negative regulation of monoatomic ion transmembrane transport (16); negative regulation of potassium ion transport (7); negative regulation of calcium ion transport (10); negative regulation of zinc ion transport (1); negative regulation of monoatomic anion transport (1)
Aspect: biological process
Evidence codes: IEA electronic annotation

Genes annotated directly (1):
- NOS1 (nitric oxide synthase 1): involved in, IEA

Further genes annotated to more specific terms (29):
- ACTN2 (actinin alpha 2)
- B2M (beta-2-microglobulin)
- CALM1 (calmodulin 1)
- CASQ2 (calsequestrin 2)
- CAV1 (caveolin 1)
- CBARP (CACN beta subunit associated regulatory protein)
- COMMD1 (copper metabolism domain containing 1)
- GABRE (gamma-aminobutyric acid type A receptor gamma3 subunit)
- GSTO2 (glutathione S-transferase omega 2)
- INPP5K (inositol polyphosphate-5-phosphatase K)
- ISCU (iron-sulfur cluster assembly enzyme)
- KCNE5 (potassium voltage-gated channel subfamily E regulatory subunit 5)
- KCNH2 (potassium voltage-gated channel subfamily H member 2)
- MMP9 (matrix metallopeptidase 9)
- NEDD4 (NEDD4 E3 ubiquitin protein ligase)
- NEDD4L (NEDD4 like E3 ubiquitin protein ligase)
- OSR1 (odd-skipped related transciption factor 1)
- PACSIN3 (protein kinase C and casein kinase substrate in neurons 3)
- PCSK9 (proprotein convertase subtilisin/kexin type 9)
- PLN (phospholamban)
- PTK2B (protein tyrosine kinase 2 beta)
- SESTD1 (SEC14 and spectrin domain containing 1)
- SLC30A1 (solute carrier family 30 member 1)
- STC1 (stanniocalcin 1)
- STK39 (serine/threonine kinase 39)
- WNK1 (WNK lysine deficient protein kinase 1)
- WNK2 (WNK lysine deficient protein kinase 2)
- WNK4 (WNK lysine deficient protein kinase 4)
- YWHAE (tyrosine 3-monooxygenase/tryptophan 5-monooxygenase activation protein epsilon)
